Transcription factor: ZIC4 (Zic family zinc finger 4)
Species: Homo sapiens
Database: ChEA3 tissue library, other lower GI
Content: genes co-expressed with the factor in samples of this tissue

Co-expressed genes (300):
ZIC1, ZIC2, ZIC5, GAL3ST3, SBK2, RP5-1158E12.2, ABCA4, CCKAR, TARDBPP1, COL11A1, AC090774.2, CTC-432M15.3, RP11-746M1.2, SOSTDC1, RP11-529A4.4, LRRN4, AC009237.17, AC009238.7, SSX1, GJA8, MAGEC2, CDH6, FLG, IGFL1, CTD-2127O16.2,
TRIM49, CRIPTOP7, HOXC13, TRIM49C, SPOCK2, LEUTX, CLDN16, RP11-432M8.17, SUMO2P1, MAGEC1, PRAMEF2, TRIM49D1, RP11-688H10.1, KRT75, FOXR2, RP11-432M8.11, MRPL45P1, TRIM53AP, TRIM43, CT47A7, OR2T3, WFDC9, RP1-253B10.1, MRGPRX1, RP11-554D14.4,
TRIM53BP, TRBV7-4, RP11-554D14.3, ABLIM1, TRIM53CP, CTC-459F4.7, KRT6A, MARK2P5, RP4-789D17.4, IGFL1P1, PRAMEF27, PRAMEF5, PRAMEF34P, TRBV5-7, EYA4, RP11-548K12.4, AC093698.4, MAGEA11, TRBV5-8, SSX2, RP11-366M4.19, MYL7, TAF9P3, OR13K1P, OTX1,
RP11-415I12.2, RP11-322L17.1, TRIM51BP, AC002075.3, TRBV5-4, LONRF2P1, MAGEA12, WNT10A, SOD2P1, RP11-807H22.6, BCRP9, RP11-321E2.8, AP000705.6, AMBN, MRPL49P2, OR2T2, RP4-775C13.3, PRAMEF12, CLDN1, CARS1P2, ACTN4, AC005758.1, UPK3B, PDSS1P2, AC009237.16,
FKBP1AP2, RP11-252I13.1, RP11-811I15.1, MBD3L2, GTF3AP2, RP11-447G11.1, RP11-134E15.1, GYG1P2, RP11-432M8.9, HMGN1P17, RP11-547M24.1, ATP6V1E1P1, H2AC9P, H2BW1, OR5AW1P, UBTFL3, KLK5, AC254944.1, RP11-698E18.1, PRDM13, RP11-548B3.3, TRBV7-7, MTND2P23, KRTAP19-7, PRPF19P1,
RARRES2P8, RP11-478L17.1, SSU72L1, RP11-25D10.2, RP11-321E2.13, OR2T11, DHFRP1, RP11-344E13.1, OR7E19P, MBD3L3, SSU72L4, FSCB, RP11-432M8.8, SNRPD2P2, AC104389.32, CALHM4, KRT80, RNASEH1P2, AC009238.8, RP1-179P9.3, FAT2, GRM8, CTB-161J7.2, EPCIP, SSU72L6,
TRBV17, GNG5B, SLC6A15, SELENOV, PRAMEF8, SLC38A8, CTC-534B23.1, RP11-69L16.6, GRIN2B, RP11-419C19.1, RP11-286B5.1, OVOL3, RP11-351I24.3, TBX20, RP11-466C23.5, SLC48A1, NKX2-4, ZNF619P1, TENT5D, PDCL2, YBX1, RP5-862P8.3, RP11-123C21.1, TRBV12-2, GPR45,
EPHA7, RGS7, OR11N1P, CRB2, SLC7A5, RP11-50D9.4, RP11-554D14.5, RP11-167P23.4, CTD-2535P7.2, PRAMEF4, RP11-1079J22.1, RP11-1324A7.2, RP11-476J6.1, SLC4A10, RP11-702C7.2, SSX2B, RP11-12D5.3, APLP1, TRBV12-5, RP11-9G10.1, RP11-560I19.2, RP4-663N10.2, NDUFB4P9, AKAP8P1, HIGD1AP15,
MBD3L4, EMX1, ALPK2, RPE65, WFDC10A, CDH2, OR2G6, KRT8P10, HTR2C, RP11-188I24.1, OR51M1, OTX2, PPP4R3C, MAGEA3, RP11-680E19.2, WFDC13, PHF2P2, TEX36, ANKRD1, RP11-548K12.10, DLX4, PLK2, FGF18, ZFP64P1, AC000362.1,
SLC39A12, RP11-1113L8.6, SLC2A3P1, RP11-735A19.2, RPL31P61, PCDHAC2, GRID2, AJUBA, TRBV12-1, RP11-287D1.3, OR51B8P, OR2T34, HMGN3P1, AC006262.11, SCGB1C2, RP11-321E2.10, CELA3A, RP11-536C10.26, AC079741.2, CPNE4, VIT, PRAMEF7, PRSS1, PCDHA12, LGALS14,
RP11-305F5.2, PTF1A, OR10A3, SLC2A12, OR2W3, YWHAEP1, PRSS3P2, AC021876.4, CPA2, RDH8, RNASEH1P1, RASSF8, LL0XNC01-138C3.2, ENTREP2, RPSAP44, PCDHGC4, VN1R28P, TRIM43B, AC008171.1, CPA1, HMGA1P7, LSM12P1, CELA2B, ST13P14, TRIM48,
SIGLEC30P, BP-2171C21.5, OR2T32P, PRAMEF14, BARHL2, F5, NDUFB9P2, CPA4, AKT2, KLF18, ANKH, AC009517.2, ISL1, PODXL, MFRP, CDK15, MAP1B, CCNI, SAMD4B, CES5AP1, PIGCP2, KCNB2, RP11-520B13.8, PRSS3P3, AC004006.2
